Organism: Rattus norvegicus
Source: Gene Ontology annotations
Aspect: biological process
Evidence codes: IBA biological aspect of ancestor; ISO sequence orthology; ISS sequence or structural similarity

Genes annotated directly (4):
- Il4 (interleukin 4): acts upstream of or within, ISO
- Cd320 (CD320 molecule): involved in, ISS; ISO
- Tnfsf13b (TNF superfamily member 13b): acts upstream of or within, ISO
- Tnfrsf13c (TNF receptor superfamily member 13C): acts upstream of or within, ISO | involved in, IBA

GO term: B cell costimulation
The process of providing, via surface-bound receptor-ligand pairs, a second, antigen-independent, signal in addition to that provided by the B cell receptor to augment B cell activation.
Identifier: GO:0031296
Synonyms: B cell co-stimulation; B lymphocyte co-stimulation; B lymphocyte costimulation; B-cell co-stimulation; B-cell costimulation; B-lymphocyte co-stimulation
Parent terms: is a lymphocyte costimulation; is a positive regulation of B cell activation
